# pigment cell differentiation

Organism: Homo sapiens
Source: Harmonizome dataset GO Biological Process Annotations 2015
Set type: biological process

The process in which a relatively unspecialized cell acquires the specialized features of a pigmented cell, such as a melanocyte. (Gene Ontology, GO_0050931)

Genes (22):
- BCL2 (BCL2 apoptosis regulator)
- BLOC1S6 (biogenesis of lysosomal organelles complex 1 subunit 6)
- CITED1 (Cbp/p300 interacting transactivator with ED-rich tail 1)
- EDN3 (endothelin 3)
- EDNRB (endothelin receptor type B)
- GLI3 (GLI family zinc finger 3)
- HPS1 (HPS1 biogenesis of lysosomal organelles complex 3 subunit 1)
- HPS4 (HPS4 biogenesis of lysosomal organelles complex 3 subunit 2)
- HPS6 (HPS6 biogenesis of lysosomal organelles complex 2 subunit 3)
- KIT (KIT proto-oncogene, receptor tyrosine kinase)
- LRMDA (leucine rich melanocyte differentiation associated)
- MEF2C (myocyte enhancer factor 2C)
- MITF (melanocyte inducing transcription factor)
- MLPH (melanophilin)
- MREG (melanoregulin)
- MYO5A (myosin VA)
- OCA2 (OCA2 melanosomal transmembrane protein)
- RAB27A (RAB27A, member RAS oncogene family)
- SOD2 (superoxide dismutase 2)
- SOX10 (SRY-box transcription factor 10)
- TYRP1 (tyrosinase related protein 1)
- USP13 (ubiquitin specific peptidase 13)

Link: http://amigo.geneontology.org/amigo/term/GO:0050931
